Organism: Homo sapiens
Source: Enrichr library DisGeNET
Set type: genes associated with a disease
Resource: https://www.disgenet.org

Genes (11):
ALOX12B, ALOXE3, CERS3, ENPP1, GJA1, GJB3, GJB4, LIPN, LORICRIN, PNPLA1, SERPINB7

Gene list: Hypergranulosis
